# basal protein localization

Organism: Drosophila melanogaster
Source: Gene Ontology annotations
Aspect: biological process
Evidence codes: IGI genetic interaction; IMP mutant phenotype; TAS traceable author statement

Any process in which a protein is transported to, or maintained in, basal regions of the cell.

Genes annotated directly (11):
- Smn (survival motor neuron): involved in, IMP (occurs in neuroblast (sensu Vertebrata); has input mira) PMID:21490958
- Osi17 (Osiris 17): involved in, IMP (has input mys; part of positive regulation of cell-cell adhesion mediated by integrin) PMID:38367779
- flfl (falafel): involved in, IMP PMID:19204120
- Ptpa (Phosphotyrosyl phosphatase activator): involved in, IMP PMID:26586222
- pins (partner of inscuteable): involved in, TAS PMID:11117748
- Crag (Calmodulin-binding protein related to a Rab3 GDP/GTP exchange protein): involved in, IMP PMID:23369713
- jar (jaguar): involved in, IGI with l(2)gl PMID:12586070; IMP PMID:12586070
- dlg1 (discs large 1): involved in, IMP PMID:11117748; IMP PMID:12545176
- Rab10 (Rab10): involved in, IMP PMID:23369713
- scrib (scribble): involved in, IMP PMID:12545176
- l(2)gl (lethal (2) giant larvae): involved in, IMP PMID:11117747; IMP PMID:11117748; IMP PMID:12545176; IGI with jar PMID:12586070; 2 more

Identifier: GO:0045175
Synonyms: basal protein localisation; establishment and maintenance of basal protein localization; establishment and maintenance of protein localization in basal part of cell
Parent terms: is a intracellular protein localization
